Organism: Gallus gallus
Source: miRDB v6.0
Method: targets predicted by MirTarget, scored from 50 to 100; a score above 80 is most likely real

Predicted targets, score 80 to 90 (27):
- NFIB (nuclear factor I B)
- PAK3 (p21 (RAC1) activated kinase 3)
- STAM (signal transducing adaptor molecule)
- OLFM3 (olfactomedin 3)
- SLC19A3 (solute carrier family 19 member 3)
- TM4SF4 (transmembrane 4 L six family member 4)
- ESRP2 (epithelial splicing regulatory protein 2)
- KAT6A (lysine acetyltransferase 6A)
- NUP50 (nucleoporin 50)
- WDR48 (WD repeat domain 48)
- IRX2 (iroquois homeobox 2)
- TSPAN17 (tetraspanin 17)
- PNPT1 (polyribonucleotide nucleotidyltransferase 1)
- CTTNBP2 (cortactin binding protein 2)
- ROBO2 (roundabout guidance receptor 2)
- CCSER1 (coiled-coil serine rich protein 1)
- TTBK2 (tau tubulin kinase 2)
- DNAJA4 (DnaJ heat shock protein family (Hsp40) member A4)
- PCDH9 (protocadherin 9)
- VMA21 (VMA21 vacuolar H+-ATPase homolog (S. cerevisiae))
- TRIB2 (tribbles pseudokinase 2)
- GOLT1B (golgi transport 1B)
- GTF2B (general transcription factor IIB)
- ST6GALNAC5 (ST6 N-acetylgalactosaminide alpha-2,6-sialyltransferase 5)
- SRSF2 (serine and arginine rich splicing factor 2)
- SBK2 (SH3 domain binding kinase family member 2)
- PTPN6 (protein tyrosine phosphatase non-receptor type 6)

Predicted targets, score 90 to 100 (11):
- CLDN8 (claudin 8)
- DNAJB14 (DnaJ heat shock protein family (Hsp40) member B14)
- IL18 (interleukin 18)
- ING2 (inhibitor of growth family member 2)
- KCNH5 (potassium voltage-gated channel subfamily H member 5)
- MRPS7 (mitochondrial ribosomal protein S7)
- MTMR4 (myotubularin related protein 4)
- PIGR (polymeric immunoglobulin receptor)
- UBE2V2 (ubiquitin conjugating enzyme E2 V2)
- VSTM2A (V-set and transmembrane domain containing 2A)
- ZC3H12B (zinc finger CCCH-type containing 12B)

Transcript models since retired from RefSeq, score 80 or more (30):
- XM_015298613
- XM_015291781
- XM_015298628
- XM_015298532
- XM_015289884
- XM_015280081
- XM_015298928
- XM_015280077
- XM_015297599
- XM_015287902
- XM_015298548
- XM_015289883
- XM_015295406
- XM_015298609
- XM_015295405
- XM_015298618
- XM_015298573
- XM_015298564
- XM_015293688
- XM_015298556
- XM_015298535
- XM_015280079
- XM_015298560
- XM_015298528
- XM_015280082
- XM_015297556
- XM_015295407
- XM_015274672
- XM_015298594
- XM_015298603

microRNA: gga-miR-7473-5p
